# MP_ABNORMAL_KERATINOCYTE_MORPHOLOGY

Organism: Mus musculus
Source: MSigDB 2026.2.Mm, Mammalian Phenotype Ontology

any structural anomaly of the cells of the epidermis that produce keratin in the process of differentiating into the dead and fully keratinized cells of the stratum corneum

Members (53):
Abhd5, Bdnf, Cbs, Chuk, Cyp27b1, Dsc1, Fgfr2, Grhl3, Gt(ROSA)26Sor, Hr, Ift27, Ikbkg, Ilk, Irf6, Itgb4, Itgb5, Kdf1, Krt14, Krt2, Krt6a, Krt6b, Krt9, Lmna, Loxl2, Lrig1,
Map3k1, Mapk9, Nfkbia, Nin, Nipal4, Pkp1, Plcd1, Plec, Pou2f3, Ppara, Ptgs1, Ptgs2, Rabgef1, Rarg, Rassf9, Rgn, Ripk4, Rock1, Rxra, Sav1, Sfn, Sgpp1, St14, Syne2, Trp63,
Ttc7, Tuft1, Zfp750

Exact source: MP:0002655
